cellular response to ammonium ion (GO:0071242)
Homo sapiens, miEAA, GO Annotations indirect mature

microRNAs (56):
hsa-miR-101-3p, hsa-miR-106a-5p, hsa-miR-106b-5p, hsa-miR-1200, hsa-miR-1255a, hsa-miR-1255b-5p, hsa-miR-1273h-3p, hsa-miR-1303, hsa-miR-142-3p, hsa-miR-144-3p, hsa-miR-146b-3p, hsa-miR-16-1-3p, hsa-miR-17-5p, hsa-miR-18a-3p, hsa-miR-1913, hsa-miR-200a-5p, hsa-miR-200b-5p, hsa-miR-20a-5p, hsa-miR-20b-5p, hsa-miR-216a-5p, hsa-miR-224-3p, hsa-miR-302a-5p, hsa-miR-3121-3p, hsa-miR-3173-5p, hsa-miR-324-3p,
hsa-miR-3609, hsa-miR-3678-3p, hsa-miR-4255, hsa-miR-4324, hsa-miR-4682, hsa-miR-4694-3p, hsa-miR-4709-3p, hsa-miR-4727-5p, hsa-miR-4778-5p, hsa-miR-4796-3p, hsa-miR-496, hsa-miR-5001-3p, hsa-miR-519d-3p, hsa-miR-522-3p, hsa-miR-526b-3p, hsa-miR-544b, hsa-miR-548ah-5p, hsa-miR-548av-5p, hsa-miR-548c-3p, hsa-miR-548k, hsa-miR-548l, hsa-miR-630, hsa-miR-6516-5p, hsa-miR-6738-3p, hsa-miR-6744-5p,
hsa-miR-6799-3p, hsa-miR-7154-5p, hsa-miR-7976, hsa-miR-8054, hsa-miR-8060, hsa-miR-93-5p
